Set: intracellular ligand-gated calcium channel activity
Species: Homo sapiens
Database: Harmonizome dataset GO Molecular Function Annotations
Description: Catalysis of the transmembrane transfer of a calcium ion by a channel that opens when a specific intracellular ligand has been bound by the channel complex or one of its constituent parts. (Gene Ontology, GO_0005218)
Link: http://amigo.geneontology.org/amigo/term/GO:0005218
Set type: molecular function
Association: gene-molecular function associations from curated gene annotations
Measurement: association by literature curation

Genes (10):
RYR3 ITPR1 RYR2 RYR1 TPCN1 MCOLN1 ITPR3 PKD2 FKBP1B TPCN2
